microRNA set: Fhdc1
Species: Mus musculus
Database: miEAA, miRTarBase mature

microRNAs (5):
mmu-miR-124-3p mmu-miR-466b-3p mmu-miR-466c-3p mmu-miR-466p-3p mmu-miR-544-5p
